# Urea Cycle And Related Diseases WP4571

Organism: Homo sapiens
Source: Enrichr library WikiPathway 2023 Human
Set type: genes taking part in a curated pathway
Resource: https://www.wikipathways.org/

Genes (9):
ARG1 ASL ASS1 CPS1 GLS2 NAGS OTC SLC25A13 SLC25A15
